Set: ACTR1A
Species: Homo sapiens
Database: Harmonizome dataset NURSA Protein-Protein Interactions
Description: ARP1 actin-related protein 1 homolog A, centractin alpha (yeast). This gene encodes a 42.6 kD subunit of dynactin, a macromolecular complex consisting of 10-11 subunits ranging in size from 22 to 150 kD. Dynactin binds to both microtubules and cytoplasmic dynein. It is involved in a diverse array of cellular functions, including ER-to-Golgi transport, the centripetal movement of lysosomes and endosomes, spindle formation, chromosome movement, nuclear positioning, and axonogenesis. This subunit is present in 8-13 copies per dynactin molecule, and is the most abundant molecule in the dynactin complex. It is an actin-related protein, and is approximately 60% identical at the amino acid level to conventional actin. [provided by RefSeq, Jul 2008] (NCBI Entrez Gene Database, 10121)
Link: http://www.ncbi.nlm.nih.gov/gene/10121
Set type: interacting protein
Association: protein-protein associations by co-occurrence of proteins in complexes recovered using IP-MS
Measurement: protein complex by immuno-precipitation followed by mass spectrometry

Genes (5):
VCP, CDC42BPA, CDC23, RPRD1A, STAP2
